microRNA set: GAGUCUC
Species: Gallus gallus
Database: miEAA, miRBase Seed family mature

microRNAs (1):
gga-miR-7463-5p
